Organism: Homo sapiens
Source: Gene Ontology annotations
Aspect: biological process
Evidence codes: IDA direct assay

Genes annotated directly (1):
- SHH (sonic hedgehog signaling molecule): involved in, IDA PMID:10654605

GO term: positive regulation of sclerotome development
Any process that increases the rate, frequency, or extent of the progression of the sclerotome over time, from its initial formation to the mature structure. The sclerotome is the portion of the somite that will give rise to a vertebra.
Identifier: GO:0061189
Parent terms: is a positive regulation of developmental process; is a regulation of sclerotome development
Regulates: positively regulates sclerotome development
